Organism: Mus musculus
Source: Enrichr library MGI Mammalian Phenotype 2017
Set type: genes associated with a phenotype

Genes (173):
Ift88 Gjb1 Jak1 Ada Neil1 Bsg Jup Irf2bp2 Amfr Asah1 Acox1 Tgfb1 Gnmt Pemt C3 Ikbkg Ncoa5 Rela Cd1d1 Il6 Foxn1 Pkd2 Rb1cc1 Arf6 Slc13a5
Col3a1 Ncoa6 Crkl Aldob Serpinc1 Ramp2 Arg1 Foxp3 Nr1h4 Lgals3 Spta1 Otc Sfn Hbb-b1 Myh10 Unc119 Cln3 Mfsd2a Bco2 Dnah11 Col1a1 Cebpa Chd2 Gstz1 Atp7b
Igf1r Safb Mmp21 Lyz1 Psap Ntrk2 Bmp5 Egfr Lrp6 Trim37 Mapk8ip1 Crbn Trap1 Asxl1 Zfp36l2 Bhmt Lipa Sik3 Gsk3b Tmod3 Gbe1 Soat1 Nodal Mat1a Cth
Sptbn1 Tcra Onecut2 Ltb Ppp1r15b Bcs1l Pkhd1 Opa3 Pck1 Pex2 Plin1 Nqo1 Flt4 Bbs4 Mdm2 Slc40a1 Mtap Plg Acvr2b Agl Nos1 Pex5 Txnrd2 Aif1l Rdx
Zic3 Jarid2 Cyp7a1 Mmut Ndfip1 Hexb Man2b1 Fuz Ahr Mycn Wdr62 Rad17 Hprt1 Scp2 G0s2 Pitx2 Rel Sra1 Apex1 Rrm2b Grn Lpl Nos3 Gata1 Agpat2
Vhl Rxfp2 Gla Thbs1 Pdzk1 Lefty2 Socs3 Spi1 Hnf1a Meis1 Sod1 Ppt1 Hyal1 Aebp1 Smarca4 Cfc1 Rbp1 Bicc1 Nckap1l Acan Elovl6 Dnah5 Wnt5a Esrp2 Atg5
Gdf1 Mrtfb Invs Slc47a1 Ptcd2 Abca5 Lefty1 Nab2 Lrp1 Rb1 Spp1 Epo Socs1 Ercc4 Inha Ccbe1 Sharpin Mir122 Abcb10 Ppt2 Ptgs2 Mks1 Abcb4

Set: MP:0000598 abnormal liver morphology
